GO term: positive regulation of cell size
Species: Candida parapsilosis CDC317
Database: Gene Ontology annotations
Description: Any process that increases cell size.
Identifier: GO:0045793
Synonyms: up regulation of cell size; up-regulation of cell size; upregulation of cell size
Parent terms: is a regulation of cell size
Aspect: biological process
Evidence codes: IEA electronic annotation

Genes annotated directly (1):
- CDC5 (polo kinase): acts upstream of or within, IEA
